# CEFIDEROCOL

Organism: Homo sapiens
Source: Probes & Drugs

Targets (10):
- DACA: inhibitor; drug target
- DACB: inhibitor; drug target
- DACC: inhibitor; drug target
- FTSI: inhibitor; drug target
- KCNH2 (potassium voltage-gated channel subfamily H member 2): biochemical pActivity 7.38
- MRCA: inhibitor; drug target
- MRCB: inhibitor; drug target
- MRDA: inhibitor; drug target
- PBPA: inhibitor
- PBPB: inhibitor
